Disease: hemolytic anemia
Species: Saccharomyces cerevisiae S288C
Database: Alliance of Genome Resources disease annotations
Description: A normocytic anemia that is characterized by the rate of descruction of red blood cells exceeding the rate than they can be made.
Identifier: DOID:583
Parent terms: is a normocytic anemia
Child terms with annotated genes: Rh deficiency syndrome (3); hemoglobinuria (2); congenital hemolytic anemia (37)
Evidence codes: IEA electronic annotation

Associated genes (8):
- HAM1 (nucleoside triphosphate pyrophosphohydrolase HAM1): implicated via orthology, IEA based on ITPA (Hsa)
- MEP2 (ammonium permease MEP2): implicated via orthology, IEA based on RHAG (Hsa)
- HEM1 (5-aminolevulinate synthase): marker via orthology, IEA based on Alas2 (Rno)
- MEP1 (ammonium permease MEP1): implicated via orthology, IEA based on RHAG (Hsa)
- MEP3 (ammonium permease MEP3): implicated via orthology, IEA based on RHAG (Hsa)
- HMX1 (Hmx1p): implicated via orthology, IEA based on HMOX1 (Hsa)
- GSH1 (glutamate--cysteine ligase): implicated via orthology, IEA based on GCLC (Hsa)
- PGK1 (phosphoglycerate kinase): implicated via orthology, IEA based on PGK1 (Hsa)

Further genes annotated to more specific terms (34):
AIM33, BNI1, BOR1, CBR1, CYB5, DNF3, EMI2, ERG24, EST2, FOL2, GAT1, GLK1, GLR1, GPI16, GSH2, GTT2, GZF3, HBS1, HEM2, HEM3, HXK1, HXK2, MET12, MET13, NGK1,
PAH1, PGA3, PGI1, PYK2, SEC23, SPT14, TPI1, YOR289W, ZWF1
